TG(20:3n6/24:1(15Z)/22:2(13Z,16Z))
Homo sapiens, Harmonizome dataset HMDB Metabolites of Enzymes

Link: http://www.hmdb.ca/metabolites/HMDB53823
Set type: metabolite
Association: protein-metabolite associations by manual literature curation
Measurement: association by literature curation

Genes (34):
- APOA1 (apolipoprotein A1)
- APOA4 (apolipoprotein A4)
- APOA5 (apolipoprotein A5)
- APOB (apolipoprotein B)
- APOC3 (apolipoprotein C3)
- APOE (apolipoprotein E)
- CD36 (CD36 molecule (CD36 blood group))
- CEL (carboxyl ester lipase)
- CES1 (carboxylesterase 1)
- CETP (cholesteryl ester transfer protein)
- CPT1A (carnitine palmitoyltransferase 1A)
- CPT1B (carnitine palmitoyltransferase 1B)
- CPT2 (carnitine palmitoyltransferase 2)
- DGAT1 (diacylglycerol O-acyltransferase 1)
- DGAT2 (diacylglycerol O-acyltransferase 2)
- LIPA (lipase A, lysosomal acid type)
- LIPC (lipase C, hepatic type)
- LIPE (lipase E, hormone sensitive type)
- LIPF (lipase F, gastric type)
- LIPG (lipase G, endothelial type)
- LPL (lipoprotein lipase)
- MGLL (monoglyceride lipase)
- MOGAT1 (monoacylglycerol O-acyltransferase 1)
- MOGAT2 (monoacylglycerol O-acyltransferase 2)
- MOGAT3 (monoacylglycerol O-acyltransferase 3)
- MTTP (microsomal triglyceride transfer protein)
- P4HB (prolyl 4-hydroxylase subunit beta)
- PLB1 (phospholipase B1)
- PNLIP (pancreatic lipase)
- PNLIPRP1 (pancreatic lipase related protein 1)
- PNLIPRP2 (pancreatic lipase related protein 2 (gene/pseudogene))
- PNPLA3 (patatin like domain 3, 1-acylglycerol-3-phosphate O-acyltransferase)
- PNPLA4 (patatin like domain 4, phospholipase and triacylglycerol lipase)
- SLC27A1 (solute carrier family 27 member 1)
